Exocrine cell, Pancreas
Homo sapiens, CellMarker 2.0

Cell Ontology: CL:0000152
Papers: TCF7 is not essential for glucose homeostasis in mice. Molecular metabolism 2021 (PMID 33741532)
Tissue: Pancreas
Condition: normal

Marker genes (1):
- CPA1 (carboxypeptidase A1): experiment (PMID 33741532)
